Organism: Homo sapiens
Source: Enrichr library PFOCR Pathways 2023
Set type: genes read from a pathway figure of a published paper
Resource: https://pfocr.wikipathways.org/

Genes (9):
- BID (BH3 interacting domain death agonist)
- FADD (Fas associated via death domain)
- TRAF2 (TNF receptor associated factor 2)
- CAD (carbamoyl-phosphate synthetase 2, aspartate transcarbamylase, and dihydroorotase)
- PAK2 (p21 (RAC1) activated kinase 2)
- PAK1 (p21 (RAC1) activated kinase 1)
- FAS (Fas cell surface death receptor)
- TRADD (TNFRSF1A associated via death domain)
- DAXX (death domain associated protein)

Set: PMC2871634 F5
Study: PMC2871634
